# lesion of sciatic nerve

Organism: Homo sapiens
Source: Harmonizome dataset DISEASES Text-mining Gene-Disease Association Evidence Scores
Set type: disease
Association: gene-disease associations from automated text-mining of biomedical literature
Measurement: association by text-mining

Genes (15):
SP6, CST7, NOTCH1, TRPV1, TJP1, NGFR, BMP2, EIF2AK3, GDNF, TNFRSF1A, PLA2G1B, BDNF, NGF, TNFRSF1B, SMUG1
